Organism: Homo sapiens
Source: Harmonizome dataset GO Biological Process Annotations 2023
Set type: biological process
Association: gene-biological process associations from curated gene annotations
Measurement: association by literature curation

Genes (42):
ALDOA, ENO1, ALDOC, GPI, ENO3, GAPDH, AMY2A, NAGA, PFKFB1, LDHA, MANBA, ENO4, ENOSF1, PKM, CTBS, NEU1, NEU2, GCK, NEU4, PGAM1, PGK2, HK3, MAN2C1, PFKM, PFKL,
HKDC1, TPI1, GAPDHS, PGAM2, PFKFB2, DERA, GBA3, NEU3, ENO2, PGAM4, HK1, ALDOB, HK2, PKLR, UCP2, PGM1, PGK1

Gene list: carbohydrate catabolic process
The chemical reactions and pathways resulting in the breakdown of carbohydrates, any of a group of organic compounds based of the general formula Cx(H2O)y. (Gene Ontology, GO_0016052)
Link: http://amigo.geneontology.org/amigo/term/GO_0016052
